SATB2 (SATB homeobox 2)
Homo sapiens, ChEA3 tissue library, liver

Content: genes co-expressed with the factor in samples of this tissue

Co-expressed genes (300):
UBQLN4P1, FAT1, FTH1P11, RP1-232L22__B.1, ITPRIPL2, HNRNPA1P12, HAUS6P3, TMEM52B, CH17-385C13.2, ISLR2, DDX10P2, EMC3-AS1, EEF1A1P2, FTH1P10, PTPRG, JAG1, HOATZ, AC005822.1, RP1-317E23.6, CTD-2574D22.6, NANOS1, TPI1P3, FAM171B, RP11-47G11.2, IL9RP3,
HOXB3, RPS10P3, FAM168A, CDIPTOSP, C19orf48P, PCDHB12, HOXB9, GXYLT1P6, RPL7P21, ADPRHL1, BTG4, CNOT6LP1, IL6STP1, RP11-488C13.1, CA15P2, RP11-340I6.6, RP11-347H15.2, ATP1B3P1, EFCAB14P1, OR2A4, RP11-290H9.2, HIGD1AP18, RPL9P28, SLC25A38P1, SEPHS1P4,
RTN3P1, FKBP4P2, FHP1, CHTF8P1, RBM17P1, AC126365.1, DOCK11P1, SAP18P2, ABC13-47656900H15.1, BRD7P2, RP11-241F15.10, NQO1, ANKRD36BP1, FAM120A2P, AXIN2, CTD-2666L21.3, ATF4P4, ACTG1P22, SLC31A1P1, RP3-472M2.2, AC136616.1, HOXB7, SPHAR, AC090602.2, RP3-514P16.1,
IDSP1, RP11-82K18.2, RASGEF1C, HES7, RWDD4P1, PPP1R42, HOXB8, PDPK2P, MATN4, XYLT1, HSP90AA2P, RABGGTB, TIMP4, PTEN, DISC1, KLHL42, KLHL2P1, CTD-2537I9.19, ATP5F1AP2, KRT18P34, CCN4, RP11-603B24.2, GXYLT1P5, RP11-136C24.3, PDP1,
RPL21, RPL12P16, YAP1, ZMYM2, PMS2P9, NRBF2P5, FAM221B, NAMPTP1, PDCD6IPP1, SAMD15, RHOQ, MISFA, MTX1LP, NOTCH3, NTN3, SPECC1L-ADORA2A, CLPSL2, KTN1, CEMIP, RPL13P12, TMC5, DCANP1, TAS2R38, UNC119B, DOCK1,
HS6ST1P1, RP11-794P6.2, ATP6AP1L, CLMP, SYCE2, EEF1A1P19, PERP, ADAM12, PPP4R2, FHOD3, ZNF75A, RPRD1A, RP11-1277A3.2, PLCB4, HTR6, DUXAP9, FGF7, NPM1P14, GAPDHP58, LRRC8E, IGFBP5, KRT18P29, PRRX1, TLE1P1, FAM186B,
RP11-618P17.4, FSD2, HIP1, ANOS2P, CRABP2, RBMX, RP11-758I14.3, CHRM1, TTC16, NEDD8-MDP1, CTD-2104P17.1, FBXW11, DDN, ZXDA, ERICH6B, KRT8P2, SETP5, GLIS3, FAM220A, FAM182B, PI15, PPP1R14C, FAM135B, ZEB1, RPS4XP22,
LA16C-60H5.7, P4HA3, NACC2, IL6, IFNL3P1, FMNL3, HOXB6, KRT71, OR5AC1, ZNF710, MMP2, DUXAP8, TLR2, CCDC191, CTC1, FLRT1, BICD1, REP15, RP11-231C18.3, IFNGR1, RP11-458D21.5, TCTN2, FGF14, GFPT2, SGSM1,
SELENON, SCAND3, CTTNBP2NL, SVIL2P, ABL2, SPEM1, CYP27B1, RBM8B, PPFIA1, FBXO32, PCNX1, HEATR5A, INHBA, FCGR2A, SSPN, HOXB4, RP11-34P1.1, GLUD1P2, TAF1D, CABP1, LRRC37BP1, ARHGEF19, HSD3BP5, COL6A3, TMEM132B,
GTF2IP7, CCAR1, RPL6P27, CATSPERZ, BRD3OS, SIAE, COL6A2, CSNK2A3, MYADML2, CSNK1G1, FOXN3, AGAP1, NDUFS7, CDH13, TXNRD1, GS1-114I9.3, YEATS2, DNAH10, ITGA10, DKC1, FAM185BP, PRICKLE2, ALX3, KIAA1614, LRRC49,
STX6, SUSD6, DPY19L4, TTC4P1, SMIM10L2B, STAC2, BCRP2, SH3PXD2B, XPR1, ZNF322, GPAA1P1, FOXK1, ZFP90, MANEAL, LINC03124, RFX8, TRPC1, RACK1, RP11-815J4.6, EXD1, EN1, RP11-266K4.1, IL24, BEND3, TMF1,
RP11-668G10.2, MROH9, LARP6, TNC, TNFRSF10D, TAOK1, ZNF596, RAB28, MEDAG, PAQR5, ANGPTL4, SNAPC2, SNX25, TGFBI, CIMAP1A, GNL3, ANKRD18EP, ROCK1, CHI3L2, SPPL2B, EIF4A2, EAF1, SLC6A6, PLEKHM3, CSNK2A1
